Organism: Caenorhabditis elegans
Source: WormEnrichr library GO Cellular Component GeneRIF Predicted zscore
Set type: genes predicted for the term from their co-expression with genes already linked to it

Genes (200):
aat-3, afd-1, ajm-1, alg-1, apa-2, arrd-4, atg-2, baz-2, bed-2, bet-1, bet-2, C05A9.2, C06B8.7, C16H3.3, C33D9.5, C52B9.8, cam-1, cbp-1, cdc-25.2, cdh-1, cdh-3, cdh-4, cdh-9, ced-11, ceh-20,
cfi-1, chd-3, chd-7, chts-1, clec-78, cls-3, cnt-2, coh-1, col-99, crb-1, D2005.6, daf-1, daf-19, daf-3, ddr-1, ddr-2, dep-1, dex-1, dgn-1, din-1, dip-2, dlg-1, dpy-21, dpy-22, dpy-27,
dsh-1, dys-1, ebax-1, efn-4, egl-27, egl-46, elks-1, epg-7, epi-1, F07C6.4, F10G8.8, F14B4.1, F26F12.3, F39C12.1, F46H5.4, F47G4.4, F52G3.1, F53B3.5, F54C8.6, fln-2, fmi-1, fmil-1, frm-5.1, gap-2, gck-4,
gei-4, gei-8, gogo-1, grdn-1, hbl-1, hlb-1, hmr-1, hrpr-1, hst-3.2, igcm-1, igcm-3, jac-1, jmjd-3.1, K09F5.6, K10C3.4, klp-20, kpc-1, lam-1, lam-2, lam-3, ldb-1, let-418, let-526, lgl-1, lin-17,
lin-59, lin-66, lrch-1, lrk-1, lron-11, lrp-2, mab-20, madd-2, magi-1, mec-8, mig-10, mig-15, mig-38, miz-1, myrf-2, nab-1, ncam-1, ncx-3, nhl-3, nlr-1, nsy-1, nurf-1, osg-1, pha-4, pkn-1,
plx-1, plx-2, pop-1, pqn-15, pqn-41, pqn-65, pqn-80, pqn-87, ptp-1, ptp-3, ptrn-1, pxd-1, R09E10.5, rga-9, rig-1, rpi-2, rpm-1, sam-10, sax-3, scd-1, sdc-3, sdn-1, sea-2, set-16, set-19,
set-26, shn-1, sma-1, sma-9, sor-1, spat-3, spc-1, src-1, ssl-1, sup-26, sup-37, syd-1, syd-2, syg-1, syg-2, T09B4.5, tag-278, ten-1, tln-1, toca-1, toe-4, tol-1, ttx-1, ttyh-1, tub-2,
unc-33, unc-34, unc-40, unc-44, unc-5, unc-70, unc-73, unc-84, vab-1, vab-15, vab-3, vps-50, W03G11.4, wdfy-3, wnk-1, Y39G10AR.11, Y43F8C.3, Y64G10A.7, Y75B8A.6, zag-1, zfh-2, zfp-1, ZK287.1, zoo-1, ztf-6

Set: catenin complex (GO:0016342)
